BL666 (BIRC6)
Homo sapiens, Harmonizome dataset NURSA Protein Complexes

Set type: protein complex
Association: protein-protein complex associations by identification of protein in complex recovered using IP-MS
Measurement: protein complex by immuno-precipitation followed by mass spectrometry

Genes (70):
ANP32D, ATP9A, BIRC6, CCT4, CLSPN, CLTC, CSTF1, CSTF2T, CSTF3, DARS1, DDX17, DIABLO, DYNC1H1, EEF1A1, EEF1A2, EEF1G, EPHA5, EPRS1, FANCG, FLG2, FUBP3, HNRNPA0, HNRNPR, HNRNPU, HSP90AA1,
HSP90AB1, HSPA1B, HSPA1L, HSPA2, HSPA5, HSPA6, HSPA8, HSPB1, IARS1, JUP, KARS1, LARS1, LINC00484, LOC100130283, LRRC70, MARS1, NACC1, NEDD1, NUCLEOLIN, PCMT1, PKD1L1, PPP2R3B, RARS1, RBBP7, RUVBL2,
SEC16A, SPATA31F1, SYNE1, TOP2A, TRIM39, TRPM2, TUBA1C, TUBA3E, TUBB, TUBB2A, TUBB4B, TUBB6, TUBG1, TUBG2, TUBGCP2, TUBGCP3, TUBGCP5, VIM, ZCCHC14, ZSCAN16
